# TFCP2L1

Organism: Homo sapiens
Source: miEAA, miRTarBase mature

microRNAs (29):
hsa-miR-1180-5p, hsa-miR-192-5p, hsa-miR-215-5p, hsa-miR-2355-5p, hsa-miR-2467-5p, hsa-miR-302b-5p, hsa-miR-302d-5p, hsa-miR-3160-5p, hsa-miR-3188, hsa-miR-3621, hsa-miR-3975, hsa-miR-4252, hsa-miR-4274, hsa-miR-4468, hsa-miR-4649-3p, hsa-miR-4677-3p, hsa-miR-4717-5p, hsa-miR-485-5p, hsa-miR-5008-5p, hsa-miR-5692a, hsa-miR-6089, hsa-miR-6768-3p, hsa-miR-6840-3p, hsa-miR-6884-5p, hsa-miR-6895-5p,
hsa-miR-7114-3p, hsa-miR-7160-5p, hsa-miR-7162-3p, hsa-miR-873-5p
